Organism: Mus musculus
Source: MSigDB 2026.2.Mm, Mammalian Phenotype Ontology

Members (132):
- Abhd15 (abhydrolase domain containing 15)
- Abhd6 (abhydrolase domain containing 6)
- Adcy3 (adenylate cyclase 3)
- Adgra1 (adhesion G protein-coupled receptor A1)
- Agpat2 (1-acylglycerol-3-phosphate O-acyltransferase 2)
- Agtr2 (angiotensin II receptor, type 2)
- Aida (axin interactor, dorsalization associated)
- Akr1b7 (aldo-keto reductase family 1, member B7)
- Alkal2 (ALK and LTK ligand 2)
- Apmap (adipocyte plasma membrane associated protein)
- Apol6 (apolipoprotein L 6)
- Arhgef11 (Rho guanine nucleotide exchange factor 11)
- Arrdc3 (arrestin domain containing 3)
- Arv1 (ARV1 homolog, fatty acid homeostasis modulator)
- Asap1 (ArfGAP with SH3 domain, ankyrin repeat and PH domain1)
- Bmal1 (basic helix-loop-helix ARNT like 1)
- Bscl2 (BSCL2 lipid droplet biogenesis associated, seipin)
- C2cd5 (C2 calcium-dependent domain containing 5)
- Cav1 (caveolin 1, caveolae protein)
- Ccdc3 (coiled-coil domain containing 3)
- Ccdc92 (coiled-coil domain containing 92)
- Ccny (cyclin Y)
- Cdkn1a (cyclin dependent kinase inhibitor 1A)
- Cdkn1b (cyclin dependent kinase inhibitor 1B)
- Ces1d (carboxylesterase 1D)
- Ces1g (carboxylesterase 1G)
- Cidea (cell death-inducing DNA fragmentation factor, alpha subunit-like effector A)
- Clstn3 (calsyntenin 3)
- Cmklr2 (chemerin chemokine-like receptor 2)
- Cnot3 (CCR4-NOT transcription complex, subunit 3)
- Coprs (coordinator of PRMT5, differentiation stimulator)
- Creb3 (cAMP responsive element binding protein 3)
- Crhr2 (corticotropin releasing hormone receptor 2)
- Crtc3 (CREB regulated transcription coactivator 3)
- Cspg4 (chondroitin sulfate proteoglycan 4)
- Cyp4x1 (cytochrome P450, family 4, subfamily x, polypeptide 1)
- Eepd1 (endonuclease/exonuclease/phosphatase family domain containing 1)
- Ehd2 (EH-domain containing 2)
- Enpp1 (ectonucleotide pyrophosphatase/phosphodiesterase 1)
- Epg5 (ectopic P-granules 5 autophagy tethering factor)
- Eprs1 (glutamyl-prolyl-tRNA synthetase 1)
- Esr1 (estrogen receptor 1 (alpha))
- Esrra (estrogen related receptor, alpha)
- Fam13a (family with sequence similarity 13, member A)
- Fcor (Foxo1 corepressor)
- Ffar4 (free fatty acid receptor 4)
- Fgf21 (fibroblast growth factor 21)
- Fgl1 (fibrinogen-like protein 1)
- Fmo5 (flavin containing monooxygenase 5)
- Foxa3 (forkhead box A3)
- Foxo6 (forkhead box O6)
- Fto (FTO alpha-ketoglutarate dependent dioxygenase)
- G0s2 (G0/G1 switch gene 2)
- Gk5 (glycerol kinase 5)
- Hdc (histidine decarboxylase)
- Hif1an (hypoxia-inducible factor 1, alpha subunit inhibitor)
- Ifrd1 (interferon-related developmental regulator 1)
- Ifrd2 (interferon-related developmental regulator 2)
- Igf2bp2 (insulin-like growth factor 2 mRNA binding protein 2)
- Il11 (interleukin 11)
- Insig1 (insulin induced gene 1)
- Kdm3a (lysine (K)-specific demethylase 3A)
- Ksr1 (kinase suppressor of ras 1)
- Lclat1 (lysocardiolipin acyltransferase 1)
- Lep (leptin)
- Lepr (leptin receptor)
- Lgals12 (lectin, galactose binding, soluble 12)
- Lipa (lipase A, lysosomal acid type)
- Lipe (lipase E, hormone sensitive type)
- Lncenc1 (long non-coding RNA, embryonic stem cells expressed 1)
- Lnpep (leucyl/cystinyl aminopeptidase)
- Lpin1 (lipin 1)
- Lyplal1 (lysophospholipase-like 1)
- Maf1 (MAF1 homolog, negative regulator of RNA polymerase III)
- Mc3r (melanocortin 3 receptor)
- Mfsd2a (MFSD2 lysolipid transporter A, lysophospholipid)
- Mir22 (microRNA 22)
- Mir378a (microRNA 378a)
- Mpzl3 (myelin protein zero-like 3)
- Mrap2 (melanocortin 2 receptor accessory protein 2)
- Ncoa3 (nuclear receptor coactivator 3)
- Ncor1 (nuclear receptor co-repressor 1)
- Ncor2 (nuclear receptor co-repressor 2)
- Ninj2 (ninjurin 2)
- Nos3 (nitric oxide synthase 3, endothelial cell)
- Npr3 (natriuretic peptide receptor 3)
- Nr1h4 (nuclear receptor subfamily 1, group H, member 4)
- Nr2c2 (nuclear receptor subfamily 2, group C, member 2)
- Oma1 (OMA1 zinc metallopeptidase)
- Opn3 (opsin 3)
- Or12d17 (olfactory receptor family 12 subfamily D member 17)
- Pck1 (phosphoenolpyruvate carboxykinase 1, cytosolic)
- Pcna (proliferating cell nuclear antigen)
- Pgrmc1 (progesterone receptor membrane component 1)
- Phf2 (PHD finger protein 2)
- Pik3c2a (phosphatidylinositol-4-phosphate 3-kinase catalytic subunit type 2 alpha)
- Pik3r1 (phosphoinositide-3-kinase regulatory subunit 1)
- Plaat3 (phospholipase A and acyltransferase 3)
- Plin1 (perilipin 1)
- Plin2 (perilipin 2)
- Plin3 (perilipin 3)
- Plscr3 (phospholipid scramblase 3)
- Pnliprp1 (pancreatic lipase related protein 1)
- Pon3 (paraoxonase 3)
- Ppa1 (pyrophosphatase (inorganic) 1)
- Pparg (peroxisome proliferator activated receptor gamma)
- Ppargc1b (peroxisome proliferative activated receptor, gamma, coactivator 1 beta)
- Prdx3 (peroxiredoxin 3)
- Prkag2 (protein kinase, AMP-activated, gamma 2 non-catalytic subunit)
- Ptpn11 (protein tyrosine phosphatase, non-receptor type 11)
- Rab18 (RAB18, member RAS oncogene family)
- Rapgef3 (Rap guanine nucleotide exchange factor (GEF) 3)
- Rbl1 (RB transcriptional corepressor like 1)
- Reep1 (receptor accessory protein 1)
- Saa3 (serum amyloid A 3)
- Samd4 (sterile alpha motif domain containing 4)
- Selenov (selenoprotein V)
- Serpina3c (serine (or cysteine) peptidase inhibitor, clade A, member 3C)
- Sertad2 (SERTA domain containing 2)
- Sik2 (salt inducible kinase 2)
- Sln (sarcolipin)
- Snap25 (synaptosomal-associated protein 25)
- Snrk (SNF related kinase)
- Sprtn (SprT-like N-terminal domain)
- Sra1 (steroid receptor RNA activator 1)
- Tbc1d4 (TBC1 domain family, member 4)
- Tgfb1 (transforming growth factor, beta 1)
- Tlr2 (toll-like receptor 2)
- Trib1 (tribbles pseudokinase 1)
- Wdr13 (WD repeat domain 13)
- Zbtb22 (zinc finger and BTB domain containing 22)
- Zfp516 (zinc finger protein 516)

Gene list: MP_ABNORMAL_WHITE_FAT_CELL_MORPHOLOGY
any structural anomaly of fat cells with light coloration and few mitochondria; these contain a scant ring of cytoplasm surrounding a single large lipid droplet or vacuole
Exact source: MP:0009117
